# phosphoribosyl-AMP cyclohydrolase activity

Organism: Schizosaccharomyces pombe
Source: Gene Ontology annotations
Aspect: molecular function
Evidence codes: IBA biological aspect of ancestor; IEA electronic annotation; IGI genetic interaction

Catalysis of the reaction: 1-(5-phosphonatoribosyl)-5'-AMP + H2O = 1-(5-phosphoribosyl)-5-[(5-phosphoribosylamino)methylideneamino]imidazole-4-carboxamide.

Genes annotated directly (1):
- his7 (phosphoribosyl-AMP cyclohydrolase/phosphoribosyl-ATP pyrophosphohydrolase His7): enables, IGI with UniProtKB:P06989 PMID:8299169; IEA; IBA

Identifier: GO:0004635
Parent terms: is a cyclohydrolase activity
